Organism: Xenopus tropicalis
Source: Gene Ontology annotations
Aspect: molecular function
Evidence codes: IBA biological aspect of ancestor

Genes annotated directly (2):
- osmr: contributes to, IBA
- lifr: contributes to, IBA

GO term: oncostatin-M receptor activity
Combining with oncostatin-M and transmitting the signal from one side of the membrane to the other to initiate a change in cell activity.
Identifier: GO:0004924
Parent terms: is a cytokine receptor activity
